BAY-1797
Homo sapiens, Probes & Drugs

Targets (10):
- CYP2C9 (cytochrome P450 family 2 subfamily C member 9): biochemical pActivity 5.34
- P2RX4 (purinergic receptor P2X 4): inhibitor, antagonist; biochemical pActivity 7.0; cellular pActivity 6.68
- SLC6A3 (solute carrier family 6 member 3): biochemical pActivity 5.66
- HTR2C (5-hydroxytryptamine receptor 2C): biochemical pActivity 5.19
- ADRA2B (adrenoceptor alpha 2B): biochemical pActivity 5.36
- CYP2D6 (cytochrome P450 family 2 subfamily D member 6 (gene/pseudogene)): biochemical pActivity 5.31
- CYP2C8 (cytochrome P450 family 2 subfamily C member 8): biochemical pActivity 5.75
- P2RX3 (purinergic receptor P2X 3): biochemical pActivity 5.08
- P2RX7 (purinergic receptor P2X 7): biochemical pActivity 4.97
- TMEM97 (transmembrane protein 97): biochemical pActivity 5.36
